Organism: Bos taurus
Source: Gene Ontology annotations
Aspect: molecular function
Evidence codes: IBA biological aspect of ancestor; IEA electronic annotation

Genes annotated directly (4):
- A0AAA9SBU1: enables, IEA
- HTR4 (5-hydroxytryptamine receptor 4): enables, IEA
- HTR7 (5-hydroxytryptamine receptor 7): enables, IEA
- TAAR8 (trace amine associated receptor 8): enables, IBA

Genes annotated directly: enables, IEA; IBA (10):
- HTR1A (5-hydroxytryptamine receptor 1A)
- HTR1B (5-hydroxytryptamine receptor 1B)
- HTR1D (5-hydroxytryptamine receptor 1D)
- HTR1E (5-hydroxytryptamine receptor 1E)
- HTR1F (5-hydroxytryptamine receptor 1F)
- HTR2A (5-hydroxytryptamine receptor 2A)
- HTR2B (5-hydroxytryptamine receptor 2B)
- HTR5A (5-hydroxytryptamine receptor 5A)
- HTR5B (5-hydroxytryptamine receptor 5B)
- HTR6 (5-hydroxytryptamine receptor 6)

GO term: G protein-coupled serotonin receptor activity
Combining with the biogenic amine serotonin and transmitting the signal across the membrane by activating an associated G-protein. Serotonin (5-hydroxytryptamine) is a neurotransmitter and hormone found in vertebrates and invertebrates.
Identifier: GO:0004993
Synonyms: 5-HT receptor; 5-hydroxytryptamine receptor; G protein coupled serotonin receptor activity; G-protein coupled serotonin receptor activity
Parent terms: is a G protein-coupled amine receptor activity
Child terms with annotated genes: Gi/o-coupled serotonin receptor activity (5); Gq/11-coupled serotonin receptor activity (2)
